Organism: Homo sapiens
Source: GenCC gene-disease validity submissions

Genes (1):
- CFAP45 (cilia and flagella associated protein 45): moderate (autosomal recessive, Ambry Genetics)

Disease: heterotaxy, visceral, 11, autosomal, with male infertility
Identifier: MONDO:0030475
